PEDS1-UBE2V1 (Homo sapiens): relations recorded in curated interaction databases

PEDS1-UBE2V1 interacts with APEX1 (BioGRID) [PMID 28986522]; AQP6 (BioGRID) [PMID 32296183]; CAND1 (BioGRID) [PMID 35831314]; CHORDC1 (BioGRID) [PMID 26344197, 35831314]; CHRNA4 (BioGRID) [PMID 33961781]; CNR2 (BioGRID) [PMID 32296183]; CREB3L1 (BioGRID) [PMID 32296183]; DCUN1D1 (BioGRID) [PMID 35831314]; ELAVL1 (BioGRID) [PMID 19322201]; FAM209A (BioGRID) [PMID 32296183]; GMPPB (BioGRID) [PMID 26344197]; GOT1 (BioGRID) [PMID 35831314]; GPR152 (BioGRID) [PMID 32296183]; HINT1 (BioGRID) [PMID 26344197]; HSD17B10 (BioGRID) [PMID 29128334]; ITPA (BioGRID) [PMID 26344197]; NCR3LG1 (BioGRID) [PMID 33961781]; NME2 (BioGRID) [PMID 26344197]; PGRMC2 (BioGRID) [PMID 32296183]; RAB7A (BioGRID) [PMID 26344197]; RAF1 (BioGRID) [PMID 36244648]; RNF40 (BioGRID) [PMID 35831314]; SLC10A1 (BioGRID) [PMID 32296183]; SLC10A6 (BioGRID) [PMID 32296183]; SLC18A3 (BioGRID) [PMID 32296183].
PEDS1-UBE2V1 interacts with SLC30A4 (BioGRID) [PMID 32296183]; SOD1 (BioGRID) [PMID 26344197]; STOM (BioGRID) [PMID 32296183]; STUB1 (BioGRID) [PMID 35831314]; TAGLN2 (BioGRID) [PMID 26344197]; TCTN3 (BioGRID) [PMID 26638075]; TMEM31 (BioGRID) [PMID 32296183]; TMEM52B (BioGRID) [PMID 32296183]; TMX2 (BioGRID) [PMID 32296183]; TRHR (BioGRID) [PMID 32296183]; TRIM25 (BioGRID) [PMID 29117863]; TRIM67 (BioGRID) [PMID 36215168]; UBE2E1 (BioGRID) [PMID 35831314]; UBE2K (BioGRID) [PMID 26344197]; UBE2N (BioGRID) [PMID 26344197, 35831314]; YKT6 (BioGRID) [PMID 26344197].